Organism: Pseudomonas aeruginosa PAO1
Source: Gene Ontology annotations
Aspect: molecular function
Evidence codes: IBA biological aspect of ancestor

Genes annotated directly (1):
- mucB: enables, IBA

GO term: antisigma factor binding
Binding to an antisigma factor, a factor which inhibits the ability of the sigma factor to function as a transcriptional initiator.
Identifier: GO:0045152
Parent terms: is a protein binding
